Phenotype: chemical compound accumulation: increased (phosphate ion)
Species: Saccharomyces cerevisiae S288C
Database: Saccharomyces Genome Database phenotype annotations
Parent terms: is a chemical compound accumulation: increased

Genes whose perturbation gives this phenotype (1):
- PHO92 (mRNA-binding phosphate metabolism regulator): null, classical genetics, increased cellular phosphate concentration in YPD and SD media relative to wild-type PMID:24206186
